# interleukin-2 binding

Organism: Canis lupus familiaris
Source: Gene Ontology annotations
Aspect: molecular function
Evidence codes: IBA biological aspect of ancestor; IEA electronic annotation

Binding to interleukin-2.

Genes annotated directly (3):
- IL2RA (interleukin 2 receptor subunit alpha): enables, IEA
- IL2RB (interleukin 2 receptor subunit beta): enables, IBA; IEA
- IL2RG (interleukin 2 receptor subunit gamma): enables, IEA

Identifier: GO:0019976
Synonyms: IL-2 binding
Parent terms: is a growth factor binding; is a cytokine binding
